Organism: Caenorhabditis elegans
Source: WormBase anatomy annotations

Genes expressed here (21):
- ace-2 (Carboxylic ester hydrolase): WBPaper00049020
- acr-2 (Acetylcholine receptor subunit beta-type acr-2): WBPaper00060815 | enriched, WBPaper00061651; WBPaper00065841
- avr-15 (Ig-like domain-containing protein;Neurotransmitter-gated ion-channel transmembrane domain-containing protein): WBPaper00002920
- bnc-1 (Basonuclin zinc finger protein homolog): WBPaper00051453 | enriched, WBPaper00061651; WBPaper00065841
- cho-1 (High-affinity choline transporter 1): WBPaper00049020 | enriched, WBPaper00061651; WBPaper00065841
- cog-1 (Homeobox domain-containing protein): WBPaper00060123 | enriched, WBPaper00061651; WBPaper00066550
- dbl-1 (Protein dbl-1): WBPaper00003401 | enriched, WBPaper00065841
- del-1 (Amiloride-sensitive sodium channel subunit alpha;Degenerin del-1): WBPaper00051453 | enriched, WBPaper00061651; WBPaper00065841
- dkf-1 (Serine/threonine-protein kinase dkf-1): WBPaper00027322
- egl-5 (Homeobox protein egl-5): WBPaper00060123; WBPaper00062521 | enriched, WBPaper00061651; WBPaper00065841; WBPaper00066550
- exc-7 (RRM domain-containing protein): WBPaper00058767 | enriched, WBPaper00061651
- flp-18 (SVPGVLRF-amide 3): WBPaper00051453; WBPaper00060815 | enriched, WBPaper00061651; WBPaper00065841; WBPaper00066550
- lin-41 (Protein lin-41): WBPaper00061922
- mig-13 (Abnormal cell migration protein 13): WBPaper00051453 | enriched, WBPaper00065841
- nmgp-1 (Neuronal Membrane GlycoProtein): WBPaper00062210
- nsy-7 (Transcription factor nsy-7): WBPaper00060123 | enriched, WBPaper00066550
- pag-3 (Zinc finger protein GFI1 homolog pag-3): WBPaper00002800; WBPaper00005229 | enriched, WBPaper00066550
- unc-17 (Vesicular acetylcholine transporter unc-17): WBPaper00049020 | enriched, WBPaper00061651; WBPaper00065841
- unc-4 (Homeobox protein unc-4): WBPaper00060123 | enriched, WBPaper00061651; WBPaper00065841
- unc-6 (Netrin unc-6): WBPaper00002378 | enriched, WBPaper00065841
- unc-62 (Homeobox protein unc-62): WBPaper00060123 | enriched, WBPaper00061651; WBPaper00065841

Genes expressed here: WBPaper00060123 (17):
ceh-88 zfh-2 ceh-38 ceh-74 ceh-18 ceh-41 mec-3 ceh-82 ceh-100 ceh-30 ceh-20 ceh-39 ceh-21 ceh-58 ceh-48 ceh-44 ceh-89

Genes expressed here: enriched, WBPaper00061651; WBPaper00066550 (72):
- acr-20 (AcetylCholine Receptor)
- AH9.6 (uncharacterized protein)
- amt-3 (Putative ammonium transporter 3)
- anc-1 (Calponin-homology (CH) domain-containing protein;KASH domain-containing protein;Nuclear anchorage protein 1)
- B0207.10 (uncharacterized protein)
- bug-1 (EGF-like domain-containing protein)
- C02B10.3 (EGF-like domain-containing protein C02B10.3)
- C17D12.5 (UBC core domain-containing protein)
- C24A3.2 (Neuropeptide-like peptide 36)
- ckr-2 (G-protein coupled receptors family 1 profile domain-containing protein)
- col-68 (Nematode cuticle collagen N-terminal domain-containing protein)
- cpf-2 (RRM domain-containing protein)
- D2023.3 (C2 domain-containing protein)
- dep-1 (Receptor-type tyrosine-protein phosphatase dep-1)
- dmsr-1 (G-protein coupled receptor dmsr-1)
- efk-1 (Eukaryotic elongation factor 2 kinase)
- F13D12.10 (MARVEL domain-containing protein)
- F23C8.13 (PDZ domain-containing protein)
- F49F1.14 (Membrane protein UL56)
- F56D6.17 (pseudo)
- F59A7.5 (uncharacterized protein)
- flp-12 (FMRF-Like Peptide)
- flp-20 (FMRF-Like Peptide)
- flp-4 (FMRF-Like Peptide)
- gcy-28 (Receptor-type guanylate cyclase gcy-28)
- glb-30 (Globin domain-containing protein)
- glb-32 (Globin domain-containing protein)
- gmap-2 (GM2 Activator Protein family member)
- gst-35 (glutathione transferase)
- H35B03.1 (START domain-containing protein)
- hxk-1 (Phosphotransferase)
- ida-1 (Receptor-type tyrosine-protein phosphatase-like ida-1)
- K10C9.1 (Neuropeptide-Like Protein)
- kcmf-1 (Drought induced 19 protein type zinc-binding domain-containing protein;E3 ubiquitin-protein ligase kcmf-1;zf-Di19 domain-containing protein)
- kcnl-1 (Calmodulin-binding domain-containing protein)
- kvs-2 (BTB domain-containing protein)
- lge-1 (Glycosyltransferase-like protein LARGE)
- lst-4 (PX domain-containing protein;Sorting nexin lst-4)
- M01E5.1 (pseudo)
- M04B2.7 (uncharacterized protein)
- mans-2 (Mannosyl-oligosaccharide 1,2-alpha-mannosidase mans-2)
- mrg-1 (Mortality factor related protein 1)
- nab-1 (Neurabin-1)
- nlg-1 (Carboxylesterase type B domain-containing protein;Neuroligin-1)
- npr-1 (Neuropeptide receptor npr-1)
- nssp-10 (Neuropeptide-Like Protein;Transposase)
- nssp-51 (Neuropeptide-Like Protein)
- nssp-53 (Neuropeptide-Like Protein)
- pezo-1 (Piezo-type mechanosensitive ion channel component 1)
- poml-2 (Arylesterase)
- ptp-1 (Tyrosine-protein phosphatase 1)
- R01H2.7 (Calsyntenin-1-like)
- R09A8.5 (Protein TEX261)
- R10E12.2 (uncharacterized protein)
- R13H4.5 (F-box domain-containing protein)
- rfl-1 (NEDD8-activating enzyme E1 catalytic subunit)
- rskd-1 (PX domain-containing protein)
- sea-2 (Signal element on autosome protein 2)
- seb-3 (G_PROTEIN_RECEP_F2_4 domain-containing protein)
- ser-6 (G-protein coupled receptors family 1 profile domain-containing protein)
- sprp-4 (C2H2-type domain-containing protein)
- sra-36 (G_PROTEIN_RECEP_F1_2 domain-containing protein)
- T28D9.1 (uncharacterized protein)
- tppp-1 (Tubulin polymerization-promoting protein homolog)
- twf-2 (Twinfilin)
- unc-52 (Basement membrane proteoglycan;Basement membrane-specific heparan sulfate proteoglycan core protein;Ig-like domain-containing protein)
- vab-1 (Ephrin receptor 1)
- Y45G12B.2 (Zinc finger protein-like 1 homolog)
- Y47A7.2 (Venom polypeptide)
- Y51H7BR.4 (MARVEL domain-containing protein;uncharacterized protein)
- Y55B1BR.6 (Ovule protein)
- ZC247.1 (63 kDa sperm flagellar membrane protein)

Genes expressed here: enriched, WBPaper00061651 (138):
- aldo-1 (Fructose-bisphosphate aldolase 1)
- apl-1 (Amyloid-beta-like protein)
- blos-2 (Biogenesis of lysosome-related organelles complex 1 subunit 2)
- C30E1.9 (ncRNA)
- C37C3.2 (Eukaryotic translation initiation factor 5)
- C44B11.6 (Ground-like domain-containing protein)
- C53C7.5 (pseudo)
- cal-2 (EF-hand domain-containing protein)
- cdka-1 (Cyclin-dependent kinase 5 activator 1)
- cey-1 (CSD domain-containing protein)
- chdp-1 (Calponin homology domain-containing protein)
- cka-2 (Choline kinase A2)
- cla-1 (Protein clarinet)
- clip-1 (CAP-Gly domain-containing linker protein 1 homolog)
- cmd-1 (Calmodulin;EF-hand domain-containing protein)
- cnb-1 (EF-hand domain-containing protein;Protein phosphatase 2B regulatory subunit cnb-1)
- cpx-1 (Putative complexin-1)
- cyn-3 (Peptidyl-prolyl cis-trans isomerase 3)
- eat-6 (Sodium/potassium-transporting ATPase subunit alpha)
- enol-1 (Enolase)
- F07H5.3 (pseudo)
- F07H5.4 (pseudo)
- F09G8.5 (leucine-rich repeat domain-containing protein)
- F25B5.3 (5'-nucleotidase;Putative cytosolic 5'-nucleotidase 3;Transposase)
- F26H9.5 (putative phosphoserine aminotransferase)
- F32B4.5 (KCTD8/12/16 H1 domain-containing protein)
- F38B6.17 (ncRNA)
- F38B6.2 (uncharacterized protein)
- F43C9.2 (Calmodulin;EF-hand domain-containing protein)
- F53C11.4 (SH2 domain-containing protein)
- F54E4.3 (DUF19 domain-containing protein)
- fat-1 (Omega-3 fatty acid desaturase fat-1)
- frm-1 (Moesin/ezrin/radixin homolog 1)
- ftt-2 (14-3-3 domain-containing protein;14-3-3-like protein 2)
- gldi-8 (C2H2-type domain-containing protein)
- gpb-1 (Guanine nucleotide-binding protein subunit beta-1;WD_REPEATS_REGION domain-containing protein)
- gpc-2 (G protein gamma domain-containing protein)
- gpd-2 (Glyceraldehyde-3-phosphate dehydrogenase 2)
- gpr-158 (G-protein coupled receptors family 3 profile domain-containing protein)
- hil-3 (Histone H1.3)
- his-24 (Histone 24)
- his-35 (Histone H2A)
- his-71 (Histone H3.3 type 1)
- his-72 (Histone H3.3 type 2)
- hmg-1.1 (HMG box domain-containing protein)
- hmg-11 (HMG)
- hrg-13 (Heme Responsive Gene)
- hsp-16.11 (Heat shock protein Hsp-16.1/Hsp-16.11)
- hsp-70 (Heat shock protein 70)
- jip-1 (JNK-interacting protein 1;PID domain-containing protein)
- kin-1 (cAMP-dependent protein kinase catalytic subunit)
- kin-2 (cAMP-dependent protein kinase regulatory subunit)
- knl-1 (Outer kinetochore KNL1 complex subunit knl-1)
- lact-1 (Beta-lactamase-related domain-containing protein)
- ldh-1 (L-lactate dehydrogenase)
- lep-5 (ncRNA)
- let-70 (Ubiquitin-conjugating enzyme E2 2)
- lgc-57 (Glycine receptor subunit beta-type 4)
- lim-9 (LIM domain protein;LIM zinc-binding domain-containing protein;Protein espinas)
- lin-15A (Protein lin-15A)
- lin-15B (Protein lin-15B)
- linc-25 (ncRNA)
- magi-1 (Guanylate kinase;Membrane-associated guanylate kinase, WW and PDZ domain-containing protein 2;PDZ domain-containing protein)
- mbk-2 (Dual specificity tyrosine-phosphorylation-regulated kinase mbk-2)
- mdt-26 (TFIIS N-terminal domain-containing protein)
- mec-12 (Detyrosinated tubulin alpha-3 chain)
- mfsd-6 (Major facilitator superfamily associated domain-containing protein)
- mig-15 (Serine/threonine-protein kinase mig-15)
- mmad-1 (Methylmalonic aciduria and homocystinuria type D homolog, mitochondrial)
- ndrr-2 (NDRG family member Related)
- ndub-8 (NADH dehydrogenase)
- nhr-1 (Nuclear hormone receptor family member nhr-1;Nuclear receptor domain-containing protein)
- nlp-71 (Neuropeptide-Like Protein)
- nsf-1 (Vesicle-fusing ATPase)
- nssp-57 (TransThyretin-Related family domain)
- nssp-60 (UPF0506 domain-containing protein)
- oaz-1 (Ornithine decarboxylase antizyme)
- pck-1 (Phosphoenolpyruvate carboxykinase)
- pck-2 (Phosphoenolpyruvate carboxykinase)
- pgk-1 (putative phosphoglycerate kinase)
- pir-2 (TYR_PHOSPHATASE_2 domain-containing protein;putative tyrosine-protein phosphatase pir-2)
- pkg-2 (Protein kinase domain-containing protein;cGMP-dependent protein kinase)
- ppk-2 (1-phosphatidylinositol-5-phosphate 4-kinase)
- rab-1 (RAB family)
- rab-19 (Ras-related protein Rab-43)
- rab-3 (Ras-related protein Rab-3)
- rho-1 (Ras-like GTP-binding protein rhoA)
- ric-4 (Synaptosomal-associated protein)
- rilp-1 (RILP-like protein 1)
- saeg-1 (Suppressor of activated egl-4 protein 1)
- skr-1 (Skp1-related protein)
- snb-1 (Synaptobrevin-1)
- snt-1 (C2 domain-containing protein;Synaptotagmin-1)
- spc-1 (Spectrin alpha chain)
- ssu-2 (Suppressor of Stomatin mutant Uncoordination)
- swsn-4 (SWI/SNF chromatin remodeling complex core catalytic subunit swsn-4)
- T04C9.1 (Rho GTPase-activating protein 26;SH3 domain-containing protein)
- T05H10.8 (peroxiredoxin-like family protein)
- T10B5.4 (N-acetyltransferase domain-containing protein;aralkylamine N-acetyltransferase)
- T14B4.8 (ANAPC4_WD40 domain-containing protein;DPPIV_N domain-containing protein)
- T23F2.2 (GRIP domain-containing protein)
- T24B8.3 (Prothymosin alpha)
- taap-1 (TAil-Anchored Protein)
- taf-7.1 (TAFII55 protein conserved region domain-containing protein)
- tag-68 (Mothers against decapentaplegic homolog)
- tba-2 (Tubulin alpha-2 chain)
- tbb-2 (Tubulin beta-2 chain)
- tbc-17 (CRC domain-containing protein;Rab-GAP TBC domain-containing protein)
- tent-5 (polynucleotide adenylyltransferase)
- tns-1 (Tensin homolog)
- tos-1 (Target Of Splicing)
- tpa-1 (Protein kinase C-like 1)
- tpan-1 (Antitoxin)
- tpi-1 (Triosephosphate isomerase)
- txt-13 (transcellular chaperone signaling (x)cross tissue)
- unc-1 (Band 7 domain-containing protein;Protein unc-1)
- unc-115 (Actin-binding lim zn-finger protein limatin involved in axon guidance)
- unc-13 (Phorbol ester/diacylglycerol-binding protein unc-13;Protein kinase C)
- unc-18 (Acetylcholine regulator unc-18)
- unc-32 (V-type proton ATPase 116 kDa subunit a 1)
- unc-38 (Acetylcholine receptor subunit alpha-type unc-38)
- unc-44 (AO66 ankyrin;Ankyrin-2;Trans-sialidase;UNC-44;ZU5 domain-containing protein)
- unc-54 (Myosin-4)
- unc-64 (Syntaxin-1A homolog)
- unc-69 (Short coiled-coil protein;Short coiled-coil protein homolog)
- unc-76 (MitMem_reg domain-containing protein;UNC-76)
- unc-9 (Innexin;Innexin unc-9)
- vps-25 (Vacuolar protein-sorting-associated protein 25)
- W02C12.2 (CX3C2 protein;Proteolipid protein 2)
- W05B5.1 (uncharacterized protein)
- W05H12.1 (Activin_recp domain-containing protein)
- xbp-1 (X-box-binding protein 1)
- Y39E4B.6 (IK cytokine;Smad nuclear-interacting protein 1)
- Y43F8B.2 (GSKIP domain-containing protein)
- Y54E10BL.3 (CcoQ/FixQ family Cbb3-type cytochrome c oxidase assembly chaperone)
- Y54E2A.10 (uncharacterized protein)
- Y54G2A.26 (Ashwin;Histone acetyltransferase)
- ZK757.1 (uncharacterized protein)

Genes expressed here: enriched, WBPaper00061651; WBPaper00065841 (65):
nssp-78, rig-6, sto-6, F13E9.11, pqn-52, nssp-20, C08G9.1, T01C1.4, soem-1, nssp-12, marc-5, C44H4.6, unc-41, Y53F4B.51, sng-1, F47D12.3, nanp-1, gar-2, tsp-7, ZK622.5, twk-7, VM106R.1, T01G1.2, twk-30, zyx-1,
C13A2.12, hot-2, twk-40, twk-43, F22B5.4, npr-5, F08D12.12, K09F6.13, hex-1, tlp-1, K09E4.4, unc-80, ttr-52, cha-1, F08G5.3, F45E1.1, glb-22, C01C4.3, K09F6.10, sfrp-1, gab-1, twk-49, ZC155.2, T28D6.5, F38G1.3,
nlp-58, Y119C1B.3, cle-1, lgc-36, gem-4, nlp-15, T19C3.3, F52A8.3, madd-4, unc-3, T05C1.2, lgc-31, asic-1, jnk-1, oig-5

Genes expressed here: enriched, WBPaper00061651; WBPaper00065841; WBPaper00066550 (25):
agr-1, C06E7.2, C45G9.8, clc-3, D2007.2, dop-1, exp-1, F47F2.1, F53F8.6, F59A6.2, F59A7.14, iglr-1, K01A11.1, K07C11.7, lgc-35, lgc-38, nlp-13, nlp-21, nlp-9, npr-37, pll-1, twk-48, unc-55, unc-77, zag-1

Genes expressed here: enriched, WBPaper00065841 (279):
B0563.18, B0024.3, Y92H12BL.4, acs-2, Y39A3B.1, twk-46, odr-2, flp-11, gnrr-4, nssp-48, T08G5.13, ncam-1, dop-3, sad-1, Y53F4B.12, sulp-2, rsa-2, egl-47, tag-180, C54G7.1, lgc-33, inx-1, rhgf-1, rrc-1, elt-1,
R10E11.5, cpg-7, cav-1, twk-39, cal-4, ces-1, T19C4.5, trhr-1, acc-1, smd-1, F32D8.7, F31F7.2, lect-2, mab-7, lin-17, T05E11.7, H14E04.2, mab-9, pxn-1, selt-1.2, frpr-16, lgc-39, pry-1, tiam-1, T28F12.1,
Y73B6A.1, hot-6, F09F9.5, linc-136, syg-1, dmsr-7, lron-14, unc-49, pmp-3, K09F6.15, nssp-30, Y46D2A.6, K09F6.14, try-7, acs-20, dyc-1, ZK930.7, cut-3, K01A11.8, tmc-1, egl-23, C09G1.4, C06E2.9, lip-1, lron-5,
M03E7.1, F08G5.19, acr-14, F41F3.10, ccb-2, F21D5.9, C15F1.2, M7.12, sod-4, nlp-11, crb-3, ncx-4, srlf-17, F46A8.11, F08F3.1, C24H12.2, F26E4.3, zig-10, epac-1, nlr-1, sem-4, nlp-7, gopc-1, acr-9, C50D2.6,
ace-3, C18B2.2, linc-35, R07D5.2, kvs-1, mihp-1, let-756, gbb-2, mom-5, acy-2, F16B4.7, aqp-2, W05E10.5, F02A9.1, F46C5.4, bar-1, rabr-3, T28D6.4, nep-26, F11C1.4, npr-30, twk-35, H08M01.1, prk-2, fmil-1,
ZK1067.4, C25A6.1, col-130, msh-5, F32B5.2, rabr-4, acc-4, ceh-13, ztf-26, unc-5, exp-2, K09F6.9, Y105E8A.1, F54F12.2, spe-47, F55C5.6, syg-2, Y34B4A.10, mgl-3, Y40C5A.4, hot-8, nrx-1, K05F1.1, fbxb-67, gtnt-3,
T23G4.2, B0391.14, K03H6.5, tag-4, pax-2, twk-17, zig-8, unc-8, cutl-19, gbb-1, acs-24, F21A9.2, Y37F4.1, del-9, mec-1, npr-2, acr-18, F46A8.9, irk-2, acr-15, npr-39, F02E9.10, F38B6.6, daf-37, abts-3,
Y32F6A.4, tmc-2, lgc-37, mig-39, gtnt-48, unc-75, F54E4.4, ZK1073.2, unc-129, slc-36.2, glb-7, mab-5, str-187, ceh-12, ndnf-1, glb-15, ZK353.4, F36H9.7, mig-1, C09G5.13, fbxb-69, Y57G11C.20, twk-29, cpna-5, flp-32,
ZK757.2, frpr-5, C05B5.4, gpdh-1, C10A4.3, T05F1.8, dop-5, hhat-1, tba-9, F29B9.12, C50E3.6, egl-44, F22F1.2, Y72A10A.1, hpo-30, frpr-19, gar-3, B0391.8, K09F6.6, F46C5.2, mec-9, F10C2.3, cest-19, ZK673.5, ctbp-1,
dhs-16, tbc-19, lgc-4, igcm-1, zzz-1, twk-13, T10C6.7, W10C4.1, cpd-2, glr-4, cdc-25.2, B0198.3, vab-23, frpr-21, lgc-42, Y73E7A.3, F15G9.6, lin-2, Y18H1A.18, arrd-26, T04C9.7, acr-19, lin-39, C47E8.3, rfc-1,
dhs-17, mctp-1, pop-1, vnut-1, F21A9.1, C56G2.4, C26D10.6, asp-9, nssp-11, F55C12.4, rol-6, tag-52, cyts-1, cutl-23, ugt-65, F08G12.3, rhgf-2, T13H5.1, hecw-1, eff-1, talp-3, npr-19, Y46D2A.1, C24H12.1, K02G10.5,
nep-21, trp-1, ZC13.10, linc-165

Genes expressed here: enriched, WBPaper00065841; WBPaper00066550 (12):
- anp-1 (Aminopeptidase)
- C26G2.2 (Hyphal_reg_CWP domain-containing protein)
- dop-2 (Dopamine receptor 2)
- EGAP4.1 (uncharacterized protein)
- gnrr-1 (G-protein coupled receptors family 1 profile domain-containing protein)
- H43I07.4 (uncharacterized protein)
- npr-7 (G-protein coupled receptors family 1 profile domain-containing protein)
- tag-196 (Cathepsin F)
- ZK353.10 (Cell division protein FtsL)
- ZK54.3 (MFS transporter)
- ZK673.11 (Protein aurora borealis)
- ZK742.6 (uncharacterized protein)

Genes expressed here: enriched, WBPaper00066550 (122):
- 21ur-8256 (ncRNA)
- aars-1 (Alanine--tRNA ligase, mitochondrial)
- acr-24 (AcetylCholine Receptor)
- adah-1 (adenosine deaminase)
- akap-1 (KH domain-containing protein akap-1;Tudor domain-containing protein)
- attf-4 (AT hook-containing protein attf-4)
- B0244.4 (G-protein coupled receptors family 1 profile domain-containing protein;G_PROTEIN_RECEP_F1_2 domain-containing protein;Putative G-protein coupled receptor B0244.4)
- B0365.9 (Chondroitin proteoglycan 4 domain-containing protein)
- B0563.6 (G-protein coupled receptors family 1 profile domain-containing protein;putative G-protein coupled receptor B0563.6)
- B0563.7 (putative calcium-binding protein B0563.7)
- C01G5.25 (uncharacterized protein)
- C09E7.10 (uncharacterized protein)
- C11H1.7 (DUF3456 domain-containing protein)
- C11H1.9 (CRAL-TRIO domain-containing protein)
- C13F10.5 (SAYSvFN domain-containing protein)
- C46C2.2 (Major facilitator superfamily (MFS) profile domain-containing protein)
- C50D2.2 (Cationic amino acid transporter C-terminal domain-containing protein)
- cab-1 (Protein cab-1)
- cal-5 (EF-hand domain-containing protein)
- CD4.1 (Transmembrane protein 119)
- cdh-4 (Cadherin-4)
- cwn-1 (Protein Wnt-1)
- cysl-1 (Cysteine synthase 1)
- D2085.7 (Integrase)
- dhs-19 (DeHydrogenases, Short chain)
- dmsr-8 (G-protein coupled receptors family 1 profile domain-containing protein)
- E02A10.3 (EF-hand domain-containing protein)
- egl-21 (Carboxypeptidase E)
- egl-3 (Neuroendocrine convertase 2)
- egl-45 (Eukaryotic translation initiation factor 3 subunit A)
- ept-1 (EthanolaminePhosphoTransferase 1 homolog)
- F14B4.1 (EGF-like domain-containing protein)
- F20A1.2 (G-protein coupled receptors family 1 profile domain-containing protein)
- F30F8.10 (N-alpha-acetyltransferase 60;histone acetyltransferase)
- F36A2.14 (CXXC-type domain-containing protein)
- F40F8.1 (UMP-CMP kinase;UMP-CMP kinase 2)
- F44F1.4 (SKICH domain-containing protein)
- F47D12.6 (uncharacterized protein)
- F52D10.4 (G-protein coupled receptors family 1 profile domain-containing protein)
- F55D12.5 (Activin_recp domain-containing protein;Serine/threonine-protein kinase kinx)
- flp-24 (VPSAGDMMVRF-amide)
- flp-27 (EASAFGDIIGELKGKGLGGRMRF-amide)
- frpr-17 (G-protein coupled receptors family 1 profile domain-containing protein)
- frpr-4 (G-protein coupled receptors family 1 profile domain-containing protein)
- glb-21 (Globin domain-containing protein)
- glb-33 (G-protein coupled receptors family 1 profile domain-containing protein)
- glb-6 (Globin-like protein 6)
- gnrr-2 (G-protein coupled receptors family 1 profile domain-containing protein)
- gst-7 (putative glutathione S-transferase 7)
- gtr-1 (G_PROTEIN_RECEP_F1_2 domain-containing protein)
- H03A11.2 (NLPC_P60 domain-containing protein)
- hlb-1 (Liprin-beta homolog)
- hmgr-1 (3-hydroxy-3-methylglutaryl coenzyme A reductase)
- hmp-1 (Alpha-catenin-like protein hmp-1;Vinculin)
- hmr-1 (Cadherin-related hmr-1)
- ins-17 (Insulin-like peptide 17)
- ins-27 (INSulin related)
- ipla-3 (Phospholipase A(2);phospholipase A2)
- ipp-5 (inositol-polyphosphate 5-phosphatase;putative type I inositol 1,4,5-trisphosphate 5-phosphatase)
- K02F2.5 (Conserved secreted protein)
- K10D6.4 (Maelstrom domain-containing protein)
- kcnl-3 (Small conductance calcium-activated potassium channel-like protein 3)
- kin-32 (Inactive tyrosine-protein kinase kin-32)
- kvs-3 (BTB domain-containing protein)
- lec-2 (32 kDa GBP;Galectin)
- lgc-56 (Ligand-Gated ion Channel;Ligand-gated ion channel 50)
- lgc-58 (Ligand-Gated ion Channel)
- lmd-3 (LysM domain-containing protein;Oxidation resistance protein 1)
- lpd-3 (Bridge-like lipid transfer protein family member 1 C-terminal domain-containing protein)
- M04F3.5 (IMD domain-containing protein)
- mod-1 (Serotonin-gated chloride channel mod-1)
- nas-10 (Zinc metalloproteinase nas-10)
- ncs-5 (EF-hand domain-containing protein)
- ncs-7 (EF-hand domain-containing protein)
- nlp-69 (Neuropeptide-Like Protein)
- npr-16 (G-protein coupled receptors family 1 profile domain-containing protein)
- npr-6 (G-protein coupled receptors family 1 profile domain-containing protein)
- nssp-3 (Neuropeptide-Like Protein)
- nssp-44 (Neuropeptide-Like Protein)
- nssp-7 (Activin_recp domain-containing protein)
- nssp-73 (Activin_recp domain-containing protein)
- nssp-91 (Neuropeptide-Like Protein)
- oig-1 (Immunoglobulin domain-containing protein oig-1)
- pac-1 (GTPase-activating protein pac-1;PH domain-containing protein;Rho-GAP domain-containing protein)
- pde-1 (Phosphodiesterase;putative 3',5'-cyclic phosphodiesterase pde-1)
- peli-1 (Protein pellino)
- pgal-1 (putative peptidyl-alpha-hydroxyglycine alpha-amidating lyase pgal-1)
- pghm-1 (putative peptidylglycine alpha-hydroxylating monooxygenase 1)
- plr-1 (putative E3 ubiquitin-protein ligase plr-1)
- R04E5.7 (uncharacterized protein)
- R13H4.6 (Lon proteolytic domain-containing protein)
- rpl-38 (Large ribosomal subunit protein eL38)
- sbt-1 (Neuroendocrine protein 7B2)
- shc-2 (SH2 domain-containing protein)
- slc-17.1 (Sialin)
- snf-11 (Transporter)
- spi-4 (TIL domain-containing protein)
- spp-15 (Saposin B-type domain-containing protein)
- srab-26 (G_PROTEIN_RECEP_F1_2 domain-containing protein)
- srb-16 (Serpentine receptor class beta-16)
- srr-1 (Serpentine Receptor, class R)
- sto-2 (Stomatin-2)
- sys-1 (Beta-catenin homolog sys-1)
- T02E9.5 (uncharacterized protein)
- T10B10.4 (Glycine N-acyltransferase-like protein)
- T16A9.3 (BTB domain-containing protein)
- T24F1.4 (EGF-like domain-containing protein)
- tba-1 (Tubulin alpha chain)
- thoc-2 (THO complex subunit 2)
- tkr-1 (putative G-protein coupled receptor tkr-1)
- ubc-17 (putative ubiquitin-conjugating enzyme protein 17)
- unc-103 (Cyclic nucleotide-binding domain-containing protein;Potassium voltage-gated channel unc-103)
- unc-40 (Netrin receptor unc-40)
- unc-82 (Protein kinase domain-containing protein)
- unc-98 (Zinc finger protein unc-98)
- Y22D7AL.16 (C2H2-type domain-containing protein)
- Y22D7AR.3 (Ovule protein)
- Y44A6D.6 (uncharacterized protein)
- Y58A7A.5 (uncharacterized protein)
- Y67D8C.9 (Aminopeptidase)
- ZK1307.7 (G-protein coupled receptors family 1 profile domain-containing protein)
- ZK265.7 (NAM-associated domain-containing protein)

Structure: VA12
Ventral cord motor neuron, innervates ventral body muscles, but also interneuron in preanal ganglion
Identifier: WBbt:0004645
Parent terms: is a VA neuron; is a preanal ganglion neuron
